# abnormal adenohypophysis development

Organism: Mus musculus
Source: Mouse Genome Informatics, Mammalian Phenotype annotations of single-gene genotypes

aberrant formation or incomplete differentiation of the anterior lobe of the pituitary gland which arises as a pouch-like outgrowth of ectoderm known as the hypophyseal (Rathke's) pouch from the dorsal midline roof of the stomodeum (primitive oral cavity); the hypophyseal pouch grows toward the brain and the neurohypophyseal bud; as the hypophyseal pouch and the infundibulum make contact, the hypophyseal pouch loses its connection with the pharynx, creating a hollow ball of cells that lies inferior to the floor of the diencephalon posterior to the optic chiasm; these cells undergo division, the central chamber gradually disappears, and this endocrine mass becomes the anterior pituitary gland; the fully developed adenohypophysis consists of a glandular pars distalis, a thin proximal extension called the pars tuberalis, and a narrow pars intermedia

Genes whose perturbation gives this phenotype (6):
- Sox3 (SRY (sex determining region Y)-box 3): Sox3<tm1Pqt>/Y PMID:23505376
- Nkx2-1 (NK2 homeobox 1): Nkx2-1<tm1Shk>/Nkx2-1<tm1Shk> PMID:9806931
- Pitx2 (paired-like homeodomain transcription factor 2): Pitx2<tm2Sac>/Pitx2<tm2Sac> PMID:10498698
- Sox2 (SRY (sex determining region Y)-box 2): Sox2<tm1Rlb>/Sox2<+> PMID:16932809
- B4galt1 (UDP-Gal:betaGlcNAc beta 1,4- galactosyltransferase, polypeptide 1): B4galt1<tm1Shur>/B4galt1<tm1Shur> PMID:9013935
- Prop1 (paired like homeodomain factor 1): Prop1<tm1Rsd>/Prop1<tm1Rsd> PMID:16678101

Further genes annotated to more specific terms (33):
Cmip, Dmxl2, Tcof1, Rpgrip1l, Slc20a2, Fuz, Adamts3, Fgf10, Pgap1, Fgfr2, Atp11a, Traf6, Npat, Rala, Cirsr, Tle5, Foxc1, Slc25a20, Chd7, Lhx3, Bmp4, Hhex, am, Lhx4, Nog,
Trappc9, Hesx1, Capza2, Coro1c, Isl1, Actn4, H13, Wdr11

Identifier: MP:0013337
Synonyms: abnormal adenophysis development; abnormal anterior pituitary development; abnormal anterior pituitary gland development; abnormal anterior pituitary lobe development
Parent terms: is a abnormal pituitary gland development; is a abnormal adenohypophysis morphology
Child terms with annotated genes: abnormal pituitary diverticulum morphology (37)
